# V3R

Organism: Caenorhabditis elegans
Source: WormBase anatomy annotations

Seam hypodermal cell, postembryonic blast cell

Genes expressed here (21):
- cdh-3 (Cadherin-3): WBPaper00002636
- peb-1 (FLYWCH-type zinc finger-containing protein peb-1): WBPaper00024643
- scc-1 (Sister chromatid cohesion protein 1): WBPaper00005937
- hbl-1 (C2H2-type domain-containing protein;Hunchback-like protein): WBPaper00003392
- ceh-20 (Homeobox protein ceh-20): WBPaper00025016
- egl-18 (Putative transcription factor egl-18): WBPaper00042342
- ceh-16 (Homeobox protein engrailed-like ceh-16): WBPaper00024903
- cki-1 (Cyclin-dependent kinase inhibitor 1): WBPaper00003201
- lin-14 (Protein lin-14): WBPaper00001137; WBPaper00001468
- pal-1 (Homeobox protein pal-1): WBPaper00040986; WBPaper00059061
- rnt-1 (Runt-related transcription factor rnt-1): WBPaper00026868
- mab-5 (Homeobox protein mab-5): uncertain, WBPaper00001639
- dpy-19 (C-mannosyltransferase dpy-19): WBPaper00004437
- plx-1 (Sema domain-containing protein): WBPaper00005257
- vab-1 (Ephrin receptor 1): WBPaper00040551
- cam-1 (Tyrosine-protein kinase receptor cam-1): WBPaper00003653
- daf-3 (Smad protein daf-3): WBPaper00002915
- lin-22 (Helix-loop-helix protein lin-22): WBPaper00053295
- cye-1 (G1/S-specific cyclin-E): WBPaper00005708
- nhr-168 (Nuclear Hormone Receptor family): WBPaper00005281
- nhr-25 (Nuclear hormone receptor family member nhr-25): WBPaper00004124

Genes expressed here: WBPaper00040986 (8):
zip-8, myrf-2, lin-39, R144.3, dsl-1, rbm-26, elt-6, ceh-41

Identifier: WBbt:0004896
Parent terms: is a seam cell; is a V cell
